# protein import into nucleus

Organism: Aspergillus nidulans FGSC A4
Source: Gene Ontology annotations
Aspect: biological process
Evidence codes: IBA biological aspect of ancestor; IEA electronic annotation; IMP mutant phenotype

The directed movement of a protein from the cytoplasm to the nucleus.

Genes annotated directly (1):
- kapA (karyopherin alpha): involved in, IEA | acts upstream of or within, IMP PMID:19318129

Genes annotated directly: involved in, IBA; IEA (8):
ANIA_05482, ntf2, ANIA_05717, ANIA_00906, ANIA_00926, ANIA_02120, ANIA_06734, ANIA_07481

Genes annotated directly: involved in, IBA (19):
- ANIA_05627 (protein sonB)
- sec13 (GTPase-activating protein SEC13)
- ANIA_06006 (karyopherin kapD)
- ANIA_03454 (protein pom152)
- ANIA_10034 (OPI10 family protein)
- ANIA_01238 (protein nup120)
- ANIA_04499 (protein nsp1)
- ANIA_02164 (putative importin beta-5 subunit)
- nic96 (linker nucleoporin NIC96)
- ANIA_01190 (protein nup84)
- ANIA_07731 (protein kapN)
- ANIA_06738 (protein nup170)
- ANIA_11123 (uncharacterized protein)
- ANIA_10112 (nucleoporin)
- ANIA_04293 (protein nup133)
- ANIA_09109 (protein nup85)
- ANIA_04053 (protein kapH)
- ANIA_02086 (FG-nucleoporin NUP159)
- ANIA_06143 (protein nup82)

Genes annotated directly: involved in, IEA (6):
- ANIA_02438 (GTPase GPN2)
- pbsA
- ANIA_05536 (GTPase NPA3)
- ANIA_04862 (GTPase-activating protein RNA1)
- ANIA_01223 (putative signal sequence-binding GTPase GPN3)
- ANIA_05499 (protein mlp1)

Further genes annotated to more specific terms (3):
- nap1 (histone chaperone NAP1)
- ANIA_01064 (protein nup57)
- ANIA_00806 (WD repeat protein)

Identifier: GO:0006606
Synonyms: establishment of protein localization to nucleus; protein import into cell nucleus; protein nucleus import; protein transport from cytoplasm to nucleus
Parent terms: is a intracellular protein transport; is a protein localization to nucleus; is a import into nucleus; is a establishment of protein localization to organelle
Child terms with annotated genes: NLS-bearing protein import into nucleus (4); ribosomal protein import into nucleus (1)
